# red color blindness

Organism: Homo sapiens
Source: Rat Genome Database disease ontology annotations
Evidence codes: IAGP association of genotype and phenotype

Genes annotated directly (1):
- OPN1LW (opsin 1, long wave sensitive): IAGP from ClinVar; IAGP from OMIM; IAGP from ClinVar PMID:25741868

Identifier: DOID:13910
Synonyms: CBP; partial colorblindness, protan series; protan defect; protanopia
Parent terms: is a color blindness
